Organism: Schizosaccharomyces pombe
Source: PomBase single-locus phenotype annotations

Genes whose perturbation gives this phenotype (1):
- arc1 (ARP2/3 actin-organizing complex WD repeat subunit Sop2): sop2-1 (amino_acid_mutation, Not assayed or wild type, microscopy) PMID:8978670

Phenotype: increased protein localization to cell tip during mitosis
A cell phenotype observed in the vegetative growth phase of the life cycle in which the localization of a protein to the cell tip is increased during mitosis.
Identifier: FYPO:0005468
Synonyms: increased protein localisation to cell tip during mitosis; increased protein localization to cell end during mitosis; increased protein localization to cell tip during mitosis during vegetative growth; increased protein localization to cell tip during mitotic nuclear division
Parent terms: is a increased protein localization to cell tip during vegetative growth
